Organism: Homo sapiens
Source: miEAA, miRWalk Organs mature

microRNAs (1):
hsa-miR-221-3p

microRNA set: Intestinal Mucosa
